# C32 [Human melanoma]

Organism: Homo sapiens
Source: Enrichr library DepMap WG CRISPR Screens Broad CellLines 2019
Set type: genes whose CRISPR knockout reduces the fitness of a cancer cell line
Resource: https://depmap.org/

Genes (360):
AAAS, ABT1, ACACA, ACD, ACLY, ACTR3C, ADCY3, ADNP, ADSS2, AIP, ANG, ANKRD17, ANKRD54, ANKS6, ARF6, ARHGAP11B, ARHGEF5, ARID2, ARL6IP6, ARMC5, ASCL5, ASH2L, ASNS, ATF7IP, AUNIP,
BBS9, BCCIP, BEND3, BHLHA15, BOD1L1, BOLA2, BPTF, BRAF, BRAT1, BRD2, BRIP1, BRPF1, BTF3, C16orf86, C3orf38, C8orf33, CAPS, CBFB, CCDC137, CCDC144NL, CCDC74B, CCL26, CCNF, CCNL2, CCP110,
CDCA3, CDK12, CDK13, CDK4, CDKN2AIP, CEP152, CEP295, CIAO2A, CIMIP5, CLCC1, CLPB, COX10, COX11, CPAMD8, CPAP, CSDE1, CSH2, CTAGE9, CTDSPL2, CTSH, CYB5R4, CYFIP1, CYP2U1, DAXX, DDI2,
DDX19B, DERL2, DHX29, DLD, DLST, DNAJA1, DNAJB6, DPH1, DPH2, DPH5, DPM1, DPPA5, DPY30, DROSHA, DUSP10, DUSP4, EAF1, EAPP, EGLN1, EIF3J, ELOF1, ELP4, EP300, ERCC4, ESPN,
EXO1, EXOC2, FAAP24, FAM120A2P, FANCF, FANCG, FANCM, FASN, FBXO28, FBXW11, FDFT1, FDX1, FH, FIG4, FOXD3, FOXRED1, FRG2C, FSAF1, FUT2, GAB2, GABPB1, GAS1, GEMIN2, GLRX3, GNAS,
GOLGA8M, GOT2, GPX2, GTF2H5, GZMH, H2AC11, H3-5, H3C3, HAPLN2, HCRTR1, HDGFL2, HEXIM1, HNRNPA1L2, HNRNPA2B1, HNRNPUL2, HRAS, HS6ST1, ICMT, IGSF11, IKBKE, INTS12, IREB2, IRF4, JPH4, KBTBD2,
KCTD5, KEAP1, KGD4, KIF18B, KIF20B, KMT2D, KNTC1, KRTAP10-11, KRTAP15-1, KRTAP5-9, KXD1, LCMT1, LEO1, LIAS, LINC02875, LIPT1, LTB4R2, LYPD2, MAD2L1BP, MAEA, MAPK1, MAPKAP1, MCM10, MCRIP2, MDM2,
MED23, MED24, MED25, MED31, MEMO1, MEX3A, MIMS1, MITF, MORC2, MSI2, MZF1, NAA40, NDUFA10, NDUFA5, NDUFAF1, NDUFAF7, NDUFB9, NDUFS1, NDUFS8, NDUFV2, NEK2, NFATC2, NFE2L1, NFYA, NGLY1,
NIPBL, NISCH, NPTX1, NSMCE4A, NSRP1, NTF4, NUDCD2, OGA, OGDH, OGFOD1, OGFR, OR10G8, OR4M2, OR4N2, OR4N4, OR8A1, OVOL2, PAGR1, PALB2, PAN2, PBRM1, PCED1B, PDS5A, PEA15, PEF1,
PGLS, PGP, PHLDA3, POC1A, POLE3, PPIAL4D, PPM1D, PPM1G, PPME1, PPP2R2A, PRAMEF17, PRAMEF5, PRODH, PRP4K, PSME3, PSPC1, PTGER3, PTPN1, PTTG1, QRICH1, RAC3, RANBP1, RASGRP2, RBFOX3, RBM4,
RBM5, RBSN, RBX1, RFFL, RHBDF2, RHOA, RNASEH2A, RPIA, RPP25L, SAP130, SCAF8, SCARB1, SCNM1, SDF2L1, SENP1, SEPHS1, SERINC4, SLBP, SLC25A1, SLC25A13, SLC25A19, SLC25A28, SLC38A2, SLC60A1, SLX1A,
SLX9, SMARCA5, SNAP29, SNRPA, SOCS3, SOX10, SOX15, SOX9, SPMIP6, SPTSSA, SQLE, SREK1, SRRD, ST13, STAMBP, STRA13, SUDS3, SUPT20H, SYNCRIP, TADA1, TAF12, TAF1A, TAF3, TAF6L, TBX2,
TCEA1, TDP2, TFAP4, TFG, TGFBRAP1, THUMPD1, TIGD1, TIPRL, TJP1, TM2D2, TMA7, TMEM127, TMEM183A, TMEM82, TOX4, TPM3, TRIM49C, TRIP13, TSACC, TSC1, TSC2, TTF1, TUBD1, TXNL1, TYW1B,
UAP1, UBAP2L, UBE2C, UBE2O, UBE2S, UBE2T, UBE4B, UBN2, UMPS, USP1, USP17L5, USP38, VAC14, VCPIP1, VPS45, VPS72, WDR48, WDR93, WHAMM, WRN, XPOT, XRCC4, YME1L1, YPEL1, YWHAG,
ZBTB45, ZBTB7A, ZC3H3, ZEB2, ZNF100, ZNF174, ZNF281, ZNF335, ZNF593, ZNF622
